visceral heterotaxy 13
Danio rerio, Alliance of Genome Resources disease annotations

A visceral heterotaxy that is characterized by heterotaxy and congenital heart disease and that has material basis in homozygous mutation in the DAND5 gene on chromosome 19p13.

Identifier: DOID:0051027
Synonyms: HTX13; Visceral Heterotaxy 13, Autosomal
Parent terms: is a autosomal recessive disease; is a Visceroatrial Heterotaxy, Autosomal Recessive
Evidence codes: IEA electronic annotation

Associated genes (1):
- dand5 (DAN domain BMP antagonist family member 5): implicated via orthology, IEA based on DAND5 (Hsa)
